microRNA set: transcription factor TFIIA complex (GO:0005672)
Species: Homo sapiens
Database: miEAA, GO Annotations indirect mature

microRNAs (62):
hsa-miR-106a-3p, hsa-miR-1197, hsa-miR-1276, hsa-miR-1277-5p, hsa-miR-1297, hsa-miR-16-5p, hsa-miR-192-3p, hsa-miR-21-5p, hsa-miR-25-3p, hsa-miR-26a-5p, hsa-miR-26b-5p, hsa-miR-299-3p, hsa-miR-302f, hsa-miR-3189-5p, hsa-miR-32-5p, hsa-miR-338-5p, hsa-miR-363-3p, hsa-miR-3658, hsa-miR-367-3p, hsa-miR-3677-5p, hsa-miR-410-3p, hsa-miR-424-5p, hsa-miR-4311, hsa-miR-4422, hsa-miR-4460,
hsa-miR-4465, hsa-miR-4480, hsa-miR-4491, hsa-miR-4642, hsa-miR-4657, hsa-miR-4662a-5p, hsa-miR-4727-3p, hsa-miR-4758-3p, hsa-miR-4776-3p, hsa-miR-5002-5p, hsa-miR-5011-5p, hsa-miR-517-5p, hsa-miR-548e-5p, hsa-miR-5589-3p, hsa-miR-5680, hsa-miR-5684, hsa-miR-5692a, hsa-miR-5692b, hsa-miR-5692c, hsa-miR-5697, hsa-miR-5699-5p, hsa-miR-583, hsa-miR-615-3p, hsa-miR-6507-5p, hsa-miR-6508-5p,
hsa-miR-659-3p, hsa-miR-663b, hsa-miR-6715b-3p, hsa-miR-6758-5p, hsa-miR-6856-5p, hsa-miR-8067, hsa-miR-8080, hsa-miR-92a-1-5p, hsa-miR-92a-3p, hsa-miR-92b-3p, hsa-miR-95-5p, hsa-miR-96-5p
